PPARG-associated congenital generalized lipodystrophy
Homo sapiens, GenCC gene-disease validity submissions

Identifier: MONDO:0979300

Genes (1):
- PPARG (peroxisome proliferator activated receptor gamma): supportive (autosomal recessive, Orphanet) PMID:24980513 PMID:36806620
